# negative regulation of mitochondrial fusion

Organism: Gallus gallus
Source: Gene Ontology annotations
Aspect: biological process
Evidence codes: IBA biological aspect of ancestor; IEA electronic annotation

Any process that decreases the frequency, rate or extent of merging of two or more mitochondria within a cell to form a single compartment.

Genes annotated directly (1):
- VAT1 (vesicle amine transport 1): involved in, IBA; IEA

Genes annotated directly: involved in, IEA (6):
ADCK1, BNIP3, MISO1, MUL1, OMA1, TFRC

Identifier: GO:0010637
Parent terms: is a regulation of mitochondrial fusion; is a negative regulation of organelle organization; is a negative regulation of developmental process
Regulates: negatively regulates mitochondrial fusion
